Organism: Drosophila melanogaster
Source: Alliance of Genome Resources curated wild-type expression
Further genes annotated only to more specific terms: 1358

Genes expressed here (1):
- Fs(2)Ket (Female sterile (2) Ketel): (extended germ band stage, RNA in situ) PMID:11102382; (embryonic stage 7, RNA in situ) PMID:11102382; 9 more

Structure: anterior endoderm derivative
Any anatomical entity (FBbt:10000000) that develops from some anterior endoderm (FBbt:00005559).
Identifier: FBbt:00025996
Parent terms: is a endodermal derivative
Child terms with annotated genes: anterior midgut primordium (1175); anterior adult midgut progenitor (1); embryonic/larval anterior midgut (104); embryonic proventriculus outer layer (1); gastric caecum (214); anterior fused midgut primordium (2); gastric caecum primordium (7); embryonic primordium of adult anterior midgut (4)
